Organism: Homo sapiens
Source: DSigDB
Evidence: approved drug, ChEMBL activity

Targets (3):
- ADRB1 (adrenoceptor beta 1)
- ADRB2 (adrenoceptor beta 2)
- GLA (galactosidase alpha): Potency 10000.0 nM

Compound: pindolol
